Set: GOBP_REGULATION_OF_NOREPINEPHRINE_SECRETION
Species: Homo sapiens
Database: MSigDB 2026.2.Hs, GO biological process
Description: regulation of norepinephrine secretion
Exact source: GO:0014061

Members (11):
- ADORA2A (adenosine A2a receptor)
- ADORA3 (adenosine A3 receptor)
- ADRA2A (adrenoceptor alpha 2A)
- ADRA2B (adrenoceptor alpha 2B)
- ADRA2C (adrenoceptor alpha 2C)
- FFAR3 (free fatty acid receptor 3)
- GHSR (growth hormone secretagogue receptor)
- KCNB1 (potassium voltage-gated channel subfamily B member 1)
- OXT (oxytocin/neurophysin I prepropeptide)
- P2RY1 (purinergic receptor P2Y1)
- STX1A (syntaxin 1A)
